Compounds and their targets, DrugCentral
Organism: Hepatitis C virus genotype 1b

ombitasvir: Genome polyprotein [Cleaved into: Core protein p21 (Q9WMX2; pEC50 10.92; unclassified)
pibrentasvir: Genome polyprotein [Cleaved into: Core protein p21 (Q9WMX2; pEC50 9.7; unclassified)
